G-quadruplex DNA binding (GO:0051880)
Homo sapiens, miEAA, GO Annotations indirect mature

microRNAs (343):
hsa-miR-30c-1-3p, hsa-miR-877-3p, hsa-miR-4422, hsa-miR-1321, hsa-miR-3160-3p, hsa-miR-7110-5p, hsa-miR-655-3p, hsa-miR-6762-5p, hsa-miR-4769-3p, hsa-miR-769-5p, hsa-let-7e-5p, hsa-miR-330-3p, hsa-miR-454-5p, hsa-miR-5681b, hsa-miR-4271, hsa-miR-4423-3p, hsa-miR-597-5p, hsa-miR-658, hsa-miR-6766-5p, hsa-miR-6888-3p, hsa-miR-6086, hsa-miR-3689b-3p, hsa-miR-7-2-3p, hsa-miR-6842-5p, hsa-miR-3120-5p,
hsa-miR-130b-5p, hsa-miR-4747-3p, hsa-miR-125a-5p, hsa-miR-6848-5p, hsa-miR-7106-5p, hsa-miR-596, hsa-miR-6864-3p, hsa-miR-3173-3p, hsa-miR-3125, hsa-miR-92a-3p, hsa-miR-1249-5p, hsa-miR-6894-5p, hsa-miR-302d-5p, hsa-miR-4768-5p, hsa-miR-6803-5p, hsa-miR-6751-5p, hsa-miR-6721-5p, hsa-miR-4779, hsa-miR-6890-3p, hsa-miR-3122, hsa-miR-6510-3p, hsa-miR-5011-5p, hsa-miR-4311, hsa-miR-5089-5p, hsa-miR-6134,
hsa-miR-6513-5p, hsa-miR-4710, hsa-miR-6833-3p, hsa-miR-450b-5p, hsa-miR-5584-5p, hsa-miR-4487, hsa-miR-510-5p, hsa-miR-192-5p, hsa-miR-891a-3p, hsa-miR-6809-3p, hsa-miR-6846-5p, hsa-miR-500b-3p, hsa-miR-6125, hsa-miR-184, hsa-miR-125b-5p, hsa-miR-889-3p, hsa-miR-5688, hsa-miR-619-5p, hsa-miR-302f, hsa-miR-4476, hsa-miR-335-3p, hsa-miR-4739, hsa-miR-29b-3p, hsa-miR-6880-5p, hsa-miR-4748,
hsa-let-7a-5p, hsa-miR-6888-5p, hsa-miR-892c-5p, hsa-miR-6745, hsa-miR-34a-5p, hsa-miR-1277-5p, hsa-miR-5197-3p, hsa-miR-3675-3p, hsa-miR-6129, hsa-miR-6859-5p, hsa-miR-1295b-3p, hsa-miR-4504, hsa-miR-302b-5p, hsa-miR-6782-3p, hsa-miR-615-3p, hsa-miR-4638-5p, hsa-miR-4701-5p, hsa-miR-612, hsa-miR-3680-3p, hsa-miR-215-5p, hsa-miR-485-3p, hsa-miR-3145-5p, hsa-miR-190a-3p, hsa-miR-29a-3p, hsa-miR-3689c,
hsa-miR-6785-5p, hsa-miR-3664-5p, hsa-miR-608, hsa-miR-4665-5p, hsa-miR-6842-3p, hsa-miR-4756-5p, hsa-miR-3126-5p, hsa-miR-6860, hsa-miR-4717-3p, hsa-miR-3617-3p, hsa-miR-455-3p, hsa-miR-654-5p, hsa-miR-5093, hsa-miR-3185, hsa-miR-6795-3p, hsa-miR-329-3p, hsa-miR-4496, hsa-miR-5682, hsa-miR-4662a-3p, hsa-miR-7109-5p, hsa-miR-6779-5p, hsa-miR-765, hsa-miR-4709-3p, hsa-miR-7847-3p, hsa-miR-6887-5p,
hsa-miR-329-5p, hsa-miR-6830-3p, hsa-miR-651-3p, hsa-miR-16-5p, hsa-miR-539-3p, hsa-miR-3689a-3p, hsa-miR-514b-5p, hsa-miR-6871-3p, hsa-miR-1285-3p, hsa-miR-4282, hsa-miR-5196-5p, hsa-miR-4689, hsa-miR-3187-3p, hsa-miR-4684-5p, hsa-miR-450a-1-3p, hsa-miR-6133, hsa-let-7b-5p, hsa-miR-323a-3p, hsa-miR-25-5p, hsa-miR-4522, hsa-miR-939-3p, hsa-miR-6794-3p, hsa-miR-3148, hsa-miR-5008-5p, hsa-miR-4310,
hsa-miR-4728-5p, hsa-miR-665, hsa-miR-6752-5p, hsa-miR-3123, hsa-miR-6876-5p, hsa-miR-149-3p, hsa-miR-216b-5p, hsa-miR-92b-3p, hsa-miR-6516-5p, hsa-miR-4257, hsa-miR-6511a-5p, hsa-miR-26b-5p, hsa-miR-186-5p, hsa-miR-5197-5p, hsa-miR-29c-3p, hsa-miR-4768-3p, hsa-miR-548c-3p, hsa-miR-4747-5p, hsa-miR-5580-3p, hsa-miR-564, hsa-miR-4793-3p, hsa-miR-5692a, hsa-miR-7-1-3p, hsa-miR-592, hsa-miR-3672,
hsa-miR-5579-5p, hsa-miR-766-5p, hsa-miR-4756-3p, hsa-miR-128-3p, hsa-miR-513c-5p, hsa-miR-7113-5p, hsa-miR-4533, hsa-miR-362-3p, hsa-miR-3618, hsa-miR-7851-3p, hsa-miR-557, hsa-miR-5681a, hsa-miR-30b-3p, hsa-miR-3916, hsa-miR-5003-3p, hsa-miR-4784, hsa-miR-1275, hsa-miR-1827, hsa-miR-3187-5p, hsa-miR-6799-5p, hsa-miR-4767, hsa-miR-4464, hsa-miR-31-5p, hsa-miR-6780b-5p, hsa-miR-27a-3p,
hsa-miR-548at-5p, hsa-miR-4524a-3p, hsa-miR-4524b-3p, hsa-miR-324-5p, hsa-miR-4639-3p, hsa-miR-6771-3p, hsa-miR-4695-5p, hsa-miR-6756-5p, hsa-miR-3664-3p, hsa-miR-4325, hsa-miR-6741-3p, hsa-miR-3150b-3p, hsa-miR-507, hsa-miR-3681-3p, hsa-miR-92a-2-5p, hsa-miR-185-3p, hsa-miR-3622a-5p, hsa-miR-196a-3p, hsa-miR-4640-5p, hsa-miR-4753-3p, hsa-miR-1226-3p, hsa-miR-6883-5p, hsa-miR-6130, hsa-miR-92b-5p, hsa-miR-887-5p,
hsa-miR-1292-3p, hsa-miR-4260, hsa-miR-1910-3p, hsa-miR-100-3p, hsa-miR-4510, hsa-miR-369-3p, hsa-miR-5189-3p, hsa-miR-541-3p, hsa-miR-4435, hsa-miR-2276-3p, hsa-miR-1252-5p, hsa-miR-32-5p, hsa-miR-1286, hsa-miR-6499-3p, hsa-miR-26a-5p, hsa-miR-4733-3p, hsa-miR-6883-3p, hsa-miR-6887-3p, hsa-miR-6790-3p, hsa-miR-183-5p, hsa-miR-7702, hsa-miR-4656, hsa-miR-6858-5p, hsa-miR-216a-3p, hsa-miR-764,
hsa-miR-4727-5p, hsa-miR-5572, hsa-miR-544a, hsa-miR-3658, hsa-miR-4696, hsa-miR-4517, hsa-miR-6817-5p, hsa-miR-6851-5p, hsa-miR-5186, hsa-miR-423-5p, hsa-miR-4651, hsa-miR-6826-3p, hsa-miR-335-5p, hsa-miR-5583-3p, hsa-miR-1304-3p, hsa-miR-6089, hsa-miR-490-3p, hsa-miR-7154-3p, hsa-miR-5189-5p, hsa-miR-4447, hsa-miR-6788-5p, hsa-miR-744-5p, hsa-miR-548s, hsa-miR-6506-5p, hsa-miR-1252-3p,
hsa-miR-374c-5p, hsa-miR-3176, hsa-miR-7157-5p, hsa-miR-5582-5p, hsa-miR-6845-5p, hsa-miR-604, hsa-miR-221-3p, hsa-miR-6507-5p, hsa-miR-6795-5p, hsa-miR-6781-3p, hsa-miR-6875-5p, hsa-miR-6127, hsa-miR-4432, hsa-miR-197-3p, hsa-miR-7854-3p, hsa-miR-4725-3p, hsa-miR-495-3p, hsa-miR-3919, hsa-miR-6885-5p, hsa-miR-144-3p, hsa-miR-6891-5p, hsa-miR-377-5p, hsa-miR-219b-3p, hsa-miR-10a-5p, hsa-miR-6762-3p,
hsa-miR-3689d, hsa-miR-30c-2-3p, hsa-miR-450a-2-3p, hsa-miR-2682-3p, hsa-miR-1273h-5p, hsa-miR-1247-3p, hsa-miR-558, hsa-miR-224-5p, hsa-miR-4329, hsa-miR-650, hsa-miR-30a-5p, hsa-miR-7855-5p, hsa-miR-1229-3p, hsa-miR-6797-5p, hsa-miR-6861-3p, hsa-miR-6807-5p, hsa-miR-3928-3p, hsa-miR-3612, hsa-miR-6780a-5p, hsa-miR-511-5p, hsa-miR-2467-3p, hsa-miR-7112-5p, hsa-miR-6732-5p, hsa-miR-7703, hsa-miR-3160-5p,
hsa-miR-328-5p, hsa-miR-363-5p, hsa-miR-143-5p, hsa-miR-873-5p, hsa-miR-4726-5p, hsa-miR-3913-5p, hsa-miR-1281, hsa-miR-20a-3p, hsa-miR-6077, hsa-miR-647, hsa-miR-4472, hsa-miR-410-3p, hsa-miR-193b-3p, hsa-miR-1182, hsa-miR-4261, hsa-miR-6783-5p, hsa-miR-588, hsa-miR-4433a-3p
